GO term: glycine betaine:sodium:chloride symporter activity
Species: Rattus norvegicus
Database: Gene Ontology annotations
Description: Enables the transfer of a solute or solutes from one side of a membrane to the other according to the reaction: glycine betaine(out) + Na+(out) + Cl-(out)= glycine betaine(in) + Na+(in) + Cl-(in).
Identifier: GO:0140814
Parent terms: is a amino-acid betaine transmembrane transporter activity; is a sodium:chloride symporter activity
Aspect: molecular function
Evidence codes: ISO sequence orthology; ISS sequence or structural similarity

Genes annotated directly (1):
- Slc6a12 (solute carrier family 6 member 12): enables, ISS; ISO
